# anticoagulants

Organism: Homo sapiens
Source: Harmonizome dataset GeneRIF Biological Term Annotations
Set type: biological term
Association: gene-biological term associations from literature-supported statements describing functions of genes
Measurement: association by literature curation

Genes (9):
APOH CPB2 CYP2C9 CYP4F2 F2 F7 MTHFR SCFV VKORC1
